Organism: Sus scrofa
Source: Gene Ontology annotations
Aspect: molecular function
Evidence codes: IEA electronic annotation; ISS sequence or structural similarity

Genes annotated directly (2):
- BEST1 (bestrophin 1): enables, IEA; ISS
- KCNK1: enables, IEA

Further genes annotated to more specific terms (167):
A0A287A3M1, A0A5G2RJA9, ANO10, ANO5, ANO8, ANXA6, AQP1, ASIC1, ASIC2, ASIC3, ASIC4, ASIC5, BEST2, BEST3, BEST4, BNIP1, CALHM1, CATSPER1, CATSPER2, CATSPER4, CCDC51, CFTR, CHRNA1, CHRNA10, CHRNA2,
CHRNA3, CHRNA4, CHRNA5, CHRNA6, CHRNA7, CHRNA9, CHRNB1, CHRNB2, CHRNB3, CHRND, CHRNG, CLCA1, CLCA2, CLCA4, CNGA1, CNGA2, CNGA3, CNGA4, CNGB1, CNGB3, GABRA1, GABRA2, GABRA3, GABRA4, GABRA5,
GABRA6, GABRB1, GABRB2, GABRB3, GABRD, GABRE, GABRG1, GABRG2, GABRG3, GABRP, GABRQ, GABRR1, GABRR2, GABRR3, GLRA1, GLRA2, GLRA3, GLRB, GRIA1, GRIA2, GRIA3, GRIA4, GRID1, GRID2, GRIK1,
GRIK2, GRIK3, GRIK4, GRIK5, GRIN1, GRIN2A, GRIN2B, GRIN2C, GRIN2D, GRIN3A, GRIN3B, HCN1, HCN2, HCN4, HTR3A, HTR3B, HTR3C, ITPR1, ITPR2, ITPR3, KCNE2, KCNH2, KCNH3, KCNH7, KCNJ1,
KCNJ10, KCNJ11, KCNJ12, KCNJ13, KCNJ14, KCNJ15, KCNJ16, KCNJ2, KCNJ3, KCNJ4, KCNJ5, KCNJ6, KCNJ8, KCNJ9, KCNMA1, KCNMB1, KCNMB2, KCNMB3, KCNMB4, KCNN1, KCNN2, KCNN3, KCNN4, KCNT2, LOC100152536,
LOC100156142, LOC100512780, LOC100512810, LOC100518860, LOC100525376, LOC102167784, LOC106505329, LOC110255845, MCOLN1, MCOLN2, MCOLN3, P2RX1, P2RX2, P2RX3, P2RX4, P2RX5, P2RX6, P2RX7, PKD2L1, RYR1, RYR2, RYR3, SCNN1A, SCNN1B, SCNN1D,
SCNN1G, TMEM63A, TMEM63B, TMEM63C, TPCN1, TPCN2, TRPA1, TRPM2, TRPM4, TRPM5, TRPM8, TRPV1, TTYH1, TTYH2, TTYH3, VWF, ZACN

GO term: ligand-gated channel activity
Enables the transmembrane transfer of a solute by a channel that opens when a specific ligand has been bound by the channel complex or one of its constituent parts.
Identifier: GO:0022834
Parent terms: is a gated channel activity
Child terms with annotated genes: ligand-gated monoatomic ion channel activity (169); transmitter-gated channel activity (56); monoatomic ion-gated channel activity (22); ATP-gated ion channel activity (14); intracellularly calcium-gated channel activity (14)
